GO term: negative regulation of signaling
Species: Mus musculus
Database: Gene Ontology annotations
Description: Any process that stops, prevents, or reduces the frequency, rate or extent of a signaling process.
Identifier: GO:0023057
Parent terms: is a regulation of signaling; is a negative regulation of biological process
Regulates: negatively regulates signaling
Child terms with annotated genes: negative regulation of receptor recycling (5); negative regulation of signal transduction (1521); negative regulation of hormone secretion (108); negative regulation of synaptic transmission (62); negative regulation of Wnt protein secretion (1); negative regulation of retrograde trans-synaptic signaling by neuropeptide (1)
Aspect: biological process
Further genes annotated only to more specific terms: 1644
Evidence codes: IEA electronic annotation; IMP mutant phenotype; ISO sequence orthology

Genes annotated directly (6):
- Ppp3ca (protein phosphatase 3, catalytic subunit, alpha isoform): involved in, IMP PMID:26029823
- Inha (inhibin alpha): involved in, IEA
- Ager (advanced glycosylation end product-specific receptor): acts upstream of or within, ISO
- Pten (phosphatase and tensin homolog): involved in, IEA
- Ppp3cb (protein phosphatase 3, catalytic subunit, beta isoform): involved in, IMP PMID:26029823
- Hmgcr (3-hydroxy-3-methylglutaryl-Coenzyme A reductase): involved in, IEA
